Organism: Mus musculus
Source: RegNetwork

Targets (47):
- Acaca (acetyl-Coenzyme A carboxylase alpha)
- Scd1 (stearoyl-Coenzyme A desaturase 1)
- Nfya (nuclear transcription factor-Y alpha)
- Ncoa3 (nuclear receptor coactivator 3)
- Pcsk9 (proprotein convertase subtilisin/kexin type 9)
- Sec24c (SEC24 homolog C, COPII coat complex component)
- Elovl6 (ELOVL fatty acid elongase 6)
- Fasn (fatty acid synthase)
- Sqle (squalene epoxidase)
- Sec24a (SEC24 homolog A, COPII coat complex component)
- Ldlr (low density lipoprotein receptor)
- Sc5d (sterol-C5-desaturase)
- Sec23a (SEC23 homolog A, COPII coat complex component)
- Nr1h3 (nuclear receptor subfamily 1, group H, member 3)
- Hmgcr (3-hydroxy-3-methylglutaryl-Coenzyme A reductase)
- Scarb1 (scavenger receptor class B, member 1)
- Zfp275 (zinc finger protein 275)
- Kpnb1 (karyopherin subunit beta 1)
- Insig1 (insulin induced gene 1)
- Rxra (retinoid X receptor alpha)
- Ncoa6 (nuclear receptor coactivator 6)
- Fdps (farnesyl diphosphate synthetase)
- Pmvk (phosphomevalonate kinase)
- Park7 (Parkinson disease (autosomal recessive, early onset) 7)
- Tbl1xr1 (Tbl1x/y related 1)
- Sec24b (SEC24 homolog B, COPII coat complex component)
- Srf (serum response factor)
- Scap (SREBF chaperone)
- Fdft1 (farnesyl diphosphate farnesyl transferase 1)
- Nfyc (nuclear transcription factor-Y gamma)
- Dmrtc2 (doublesex and mab-3 related transcription factor like family C2)
- Mvd (mevalonate (diphospho) decarboxylase)
- Tgs1 (trimethylguanosine synthase 1)
- Ccr7 (C-C motif chemokine receptor 7)
- Hps3 (HPS3, biogenesis of lysosomal organelles complex 2 subunit 1)
- Sec24d (SEC24 homolog D, COPII coat complex component)
- Abca7 (ATP-binding cassette, sub-family A member 7)
- Med1 (mediator complex subunit 1)
- Atf6 (activating transcription factor 6)
- Cyp51 (cytochrome P450, family 51)
- Slc10a2 (solute carrier family 10, member 2)
- Sp1 (trans-acting transcription factor 1)
- Mbtps1 (membrane-bound transcription factor peptidase, site 1)
- Tm7sf2 (transmembrane 7 superfamily member 2)
- Srebf1 (sterol regulatory element binding transcription factor 1)
- Insig2 (insulin induced gene 2)
- Smarcd3 (SWI/SNF related BAF chromatin remodeling complex subunit D3)

Regulator: Srebf2 (sterol regulatory element binding factor 2)
